GO0051412 response to corticosterone stimulus
Rattus norvegicus, miEAA, miRWalk GO mature

microRNAs (9):
rno-miR-1-3p, rno-miR-15a-5p, rno-miR-15b-5p, rno-miR-18a-5p, rno-let-7d-5p, rno-miR-322-5p, rno-miR-16-5p, rno-miR-208a-3p, rno-miR-124-3p
